Organism: Schizosaccharomyces pombe
Source: PomBase single-locus phenotype annotations

Genes whose perturbation gives this phenotype (1):
- rnh201 (ribonuclease H2 complex subunit Rnh201): rnh201-RED (amino_acid_mutation, Not assayed or wild type, gel electrophoresis) PMID:33568651

Further genes annotated to more specific terms (3):
- cdc20 (DNA polymerase epsilon catalytic subunit Cdc20)
- cdc6 (DNA-directed DNA polymerase delta Cdc6)
- pol1 (DNA-directed DNA polymerase alpha catalytic subunit POL1)

Phenotype: increased ribonucleotide incorporation into DNA
A cellular process phenotype observed in the vegetative growth phase of the life cycle in which more ribonucleotides than normal are incorporated into one or both strands during mitotic DNA replication.
Identifier: FYPO:0007680
Parent terms: is a abnormal mitotic DNA replication
Child terms with annotated genes: increased ribonucleotide incorporation on leading strand (1); increased ribonucleotide incorporation on lagging strand (2)
